Relations of Homo sapiens PSORS1C2 in MSigDB transcription factor motif sets, through Pathway Commons

PSORS1C2 has its expression controlled by TCF3; ZEB1.